GO term: regulation of G2/M transition of mitotic cell cycle
Species: Macaca mulatta
Database: Gene Ontology annotations
Description: Any signaling pathway that modulates the activity of a cell cycle cyclin-dependent protein kinase to modulate the switch from G2 phase to M phase of the mitotic cell cycle.
Identifier: GO:0010389
Synonyms: regulation of mitotic entry
Parent terms: is a regulation of mitotic cell cycle phase transition; is a regulation of cell cycle G2/M phase transition
Regulates: regulates G2/M transition of mitotic cell cycle
Child terms with annotated genes: positive regulation of G2/M transition of mitotic cell cycle (19); negative regulation of G2/M transition of mitotic cell cycle (56)
Aspect: biological process
Evidence codes: IBA biological aspect of ancestor; IEA electronic annotation

Genes annotated directly (1):
- CENPF (centromere protein F): involved in, IBA; IEA

Genes annotated directly: involved in, IEA (6):
- CDKN1A (cyclin dependent kinase inhibitor 1A)
- KIF14 (kinesin family member 14)
- MARK3 (microtubule affinity regulating kinase 3)
- SNTB2 (syntrophin beta 2)
- VPS4A (vacuolar protein sorting 4 homolog A)
- VPS4B (vacuolar protein sorting 4 homolog B)

Further genes annotated to more specific terms (71):
ABRAXAS1, ATM, ATR, AVEN, BABAM1, BABAM2, BLM, BRCA1, BRCC3, BRSK1, CCNB1, CCND1, CDC14B, CDC25A, CDC25B, CDC25C, CDC7, CDK1, CDK4, CDK5RAP3, CHFR, CHMP4C, CLSPN, DBF4B, DONSON,
DTL, ETAA1, FBXO5, FHL1, FOXN3, FZR1, GPR132, GTPBP4, HEXIM2, IER3, INIP, INTS3, MBTPS1, MIIP, MRE11, MRNIP, NABP1, NABP2, NAE1, NBN, NOP53, PDIK1L, PKMYT1, PLK1, RAB11A,
RAD17, RAD21, RAD51B, RAD51C, RCC2, RINT1, RPP21, RRM1, RRM2B, SOX7, STK35, STOX1, TAOK1, TAOK2, TAOK3, TICRR, TOPBP1, UIMC1, WEE1, ZFYVE19, ZNF830
